Pathway: galactokinase deficiency pathway
Species: Homo sapiens
Database: Rat Genome Database Pathway Ontology annotations
Description: A galactosemia resulting from defects in the galactokinase enzyme GALK1.
Identifier: PW:0002094
Synonyms: GALK deficiency pathway
Parent terms: is a galactosemias pathway
Evidence codes: EXP inferred from experiment

Genes annotated directly: EXP from SMPDB (8):
- GALE (UDP-galactose-4-epimerase)
- UXS1 (UDP-glucuronate decarboxylase 1)
- GALK1 (galactokinase 1)
- PGM1 (phosphoglucomutase 1)
- UGP2 (UDP-glucose pyrophosphorylase 2)
- GALT (galactose-1-phosphate uridylyltransferase)
- UGDH (UDP-glucose 6-dehydrogenase)
- GCK (glucokinase)
